Organism: Homo sapiens
Source: miEAA, MNDR precursor

microRNAs (552):
hsa-mir-324, hsa-mir-151b, hsa-mir-662, hsa-mir-1179, hsa-mir-1302-5, hsa-mir-190a, hsa-mir-632, hsa-mir-10b, hsa-mir-491, hsa-mir-135a-2, hsa-mir-509-2, hsa-mir-590, hsa-mir-15b, hsa-mir-767, hsa-mir-19a, hsa-mir-370, hsa-mir-301a, hsa-mir-373, hsa-mir-297, hsa-mir-1287, hsa-mir-338, hsa-mir-145, hsa-mir-629, hsa-mir-766, hsa-mir-27a,
hsa-mir-223, hsa-mir-503, hsa-mir-675, hsa-mir-33a, hsa-mir-593, hsa-mir-564, hsa-mir-518f, hsa-mir-147b, hsa-mir-1285-2, hsa-mir-1302-6, hsa-mir-619, hsa-mir-153-1, hsa-mir-184, hsa-mir-377, hsa-mir-103b-2, hsa-mir-328, hsa-mir-100, hsa-mir-3179-3, hsa-mir-516a-2, hsa-mir-3179-2, hsa-mir-211, hsa-mir-30c-1, hsa-mir-31, hsa-mir-376a-1, hsa-mir-29a,
hsa-let-7c, hsa-mir-3186, hsa-mir-4306, hsa-mir-337, hsa-mir-320d-1, hsa-mir-501, hsa-mir-125b-1, hsa-mir-1302-8, hsa-mir-519b, hsa-mir-365a, hsa-mir-34b, hsa-mir-181c, hsa-mir-378d-1, hsa-mir-139, hsa-mir-630, hsa-mir-125a, hsa-mir-1266, hsa-mir-1286, hsa-mir-635, hsa-mir-621, hsa-mir-330, hsa-mir-27b, hsa-mir-152, hsa-mir-302d, hsa-mir-133a-1,
hsa-mir-627, hsa-mir-203a, hsa-mir-451b, hsa-mir-192, hsa-mir-548a-1, hsa-mir-130a, hsa-mir-532, hsa-mir-550a-1, hsa-mir-577, hsa-mir-383, hsa-mir-612, hsa-mir-3940, hsa-mir-106b, hsa-mir-147a, hsa-mir-329-1, hsa-mir-633, hsa-mir-485, hsa-mir-3179-1, hsa-mir-215, hsa-mir-640, hsa-mir-648, hsa-mir-124-3, hsa-mir-524, hsa-mir-150, hsa-mir-1246,
hsa-mir-1299, hsa-mir-23b, hsa-mir-107, hsa-mir-512-2, hsa-mir-1909, hsa-let-7e, hsa-mir-3151, hsa-mir-452, hsa-mir-571, hsa-mir-20b, hsa-mir-3130-1, hsa-mir-127, hsa-mir-9-2, hsa-mir-760, hsa-mir-151a, hsa-mir-450a-2, hsa-mir-624, hsa-mir-509-3, hsa-mir-711, hsa-mir-7-1, hsa-mir-664a, hsa-mir-548d-1, hsa-mir-548b, hsa-mir-95, hsa-mir-98,
hsa-mir-202, hsa-mir-1231, hsa-mir-647, hsa-mir-520c, hsa-mir-3130-2, hsa-mir-668, hsa-mir-487b, hsa-mir-433, hsa-mir-1323, hsa-mir-519a-2, hsa-mir-103a-2, hsa-mir-208b, hsa-mir-941-1, hsa-mir-423, hsa-mir-129-1, hsa-mir-511, hsa-mir-196a-2, hsa-mir-16-2, hsa-mir-1271, hsa-mir-574, hsa-mir-28, hsa-mir-155, hsa-mir-1-1, hsa-mir-379, hsa-mir-603,
hsa-mir-1245a, hsa-mir-3196, hsa-mir-206, hsa-mir-422a, hsa-mir-1301, hsa-mir-652, hsa-mir-885, hsa-mir-583, hsa-mir-490, hsa-mir-375, hsa-mir-602, hsa-mir-326, hsa-mir-1234, hsa-mir-663b, hsa-mir-518c, hsa-mir-520f, hsa-mir-18a, hsa-mir-125b-2, hsa-mir-518e, hsa-mir-26b, hsa-mir-637, hsa-mir-205, hsa-mir-671, hsa-mir-1293, hsa-mir-596,
hsa-mir-628, hsa-mir-369, hsa-mir-494, hsa-mir-487a, hsa-let-7a-2, hsa-mir-187, hsa-mir-34a, hsa-mir-495, hsa-mir-572, hsa-mir-708, hsa-mir-218-2, hsa-mir-128-2, hsa-mir-200b, hsa-mir-646, hsa-mir-128-1, hsa-mir-320e, hsa-mir-516b-1, hsa-mir-183, hsa-mir-19b-2, hsa-mir-378d-2, hsa-mir-212, hsa-mir-421, hsa-mir-650, hsa-mir-599, hsa-mir-506,
hsa-mir-325, hsa-mir-140, hsa-mir-30e, hsa-mir-371a, hsa-mir-29b-1, hsa-mir-346, hsa-mir-922, hsa-mir-20a, hsa-mir-301b, hsa-mir-592, hsa-mir-103a-1, hsa-mir-454, hsa-mir-363, hsa-mir-323a, hsa-mir-1207, hsa-mir-181a-2, hsa-mir-518a-2, hsa-mir-625, hsa-mir-185, hsa-mir-2861, hsa-mir-299, hsa-mir-520a, hsa-mir-1305, hsa-mir-1469, hsa-mir-517a,
hsa-mir-544b, hsa-mir-661, hsa-mir-143, hsa-mir-1302-7, hsa-mir-1183, hsa-mir-181d, hsa-mir-873, hsa-mir-550b-2, hsa-mir-93, hsa-mir-941-4, hsa-mir-126, hsa-mir-199a-1, hsa-mir-378a, hsa-mir-557, hsa-mir-550b-1, hsa-mir-302a, hsa-mir-92b, hsa-mir-663a, hsa-mir-136, hsa-mir-516a-1, hsa-mir-1224, hsa-mir-1302-4, hsa-mir-30a, hsa-mir-509-1, hsa-mir-124-1,
hsa-mir-194-1, hsa-mir-33b, hsa-mir-550a-2, hsa-let-7f-2, hsa-mir-30b, hsa-let-7f-1, hsa-mir-218-1, hsa-mir-384, hsa-mir-942, hsa-mir-378i, hsa-mir-9-3, hsa-mir-24-2, hsa-mir-24-1, hsa-mir-1302-1, hsa-mir-18b, hsa-mir-486-1, hsa-mir-320a, hsa-mir-1228, hsa-mir-191, hsa-mir-362, hsa-mir-216b, hsa-mir-376b, hsa-mir-545, hsa-mir-508, hsa-mir-514a-2,
hsa-mir-149, hsa-mir-455, hsa-mir-523, hsa-mir-1-2, hsa-mir-1245b, hsa-let-7i, hsa-mir-515-1, hsa-mir-181b-1, hsa-mir-657, hsa-mir-622, hsa-mir-1233-1, hsa-mir-196a-1, hsa-mir-1227, hsa-mir-378b, hsa-mir-765, hsa-mir-101-2, hsa-mir-605, hsa-mir-15a, hsa-mir-616, hsa-mir-221, hsa-mir-514a-3, hsa-mir-296, hsa-mir-642a, hsa-mir-591, hsa-mir-519a-1,
hsa-mir-96, hsa-mir-526b, hsa-mir-21, hsa-mir-17, hsa-mir-199b, hsa-mir-552, hsa-mir-130b, hsa-mir-513a-1, hsa-mir-493, hsa-mir-154, hsa-mir-29c, hsa-mir-449c, hsa-mir-502, hsa-mir-944, hsa-mir-339, hsa-mir-208a, hsa-mir-1247, hsa-mir-432, hsa-mir-19b-1, hsa-mir-527, hsa-mir-92a-1, hsa-mir-500a, hsa-mir-34c, hsa-mir-641, hsa-mir-1303,
hsa-mir-29b-2, hsa-mir-135a-1, hsa-let-7a-1, hsa-mir-1297, hsa-mir-298, hsa-mir-2110, hsa-mir-638, hsa-mir-7-3, hsa-mir-744, hsa-mir-659, hsa-mir-129-2, hsa-mir-92a-2, hsa-mir-548d-2, hsa-mir-1972-1, hsa-mir-410, hsa-mir-431, hsa-mir-1236, hsa-mir-658, hsa-mir-548c, hsa-mir-200c, hsa-mir-138-2, hsa-mir-342, hsa-mir-409, hsa-mir-9-1, hsa-mir-492,
hsa-mir-133a-2, hsa-mir-10a, hsa-mir-769, hsa-mir-372, hsa-mir-381, hsa-mir-186, hsa-mir-335, hsa-mir-1181, hsa-mir-938, hsa-mir-99b, hsa-mir-16-1, hsa-mir-567, hsa-mir-2355, hsa-mir-1302-2, hsa-mir-135b, hsa-mir-26a-2, hsa-mir-367, hsa-mir-499b, hsa-mir-374b, hsa-mir-514a-1, hsa-mir-483, hsa-mir-3163, hsa-mir-23a, hsa-mir-504, hsa-mir-320b-1,
hsa-mir-137, hsa-mir-513b, hsa-mir-617, hsa-mir-345, hsa-mir-515-2, hsa-mir-1249, hsa-mir-655, hsa-mir-142, hsa-mir-654, hsa-mir-498, hsa-mir-505, hsa-mir-582, hsa-mir-636, hsa-mir-497, hsa-mir-520b, hsa-mir-449a, hsa-mir-933, hsa-mir-519e, hsa-mir-542, hsa-mir-105-1, hsa-mir-361, hsa-mir-99a, hsa-mir-197, hsa-mir-224, hsa-mir-521-1,
hsa-mir-520e, hsa-mir-378h, hsa-mir-614, hsa-mir-374a, hsa-mir-451a, hsa-mir-507, hsa-mir-1202, hsa-mir-199a-2, hsa-mir-1258, hsa-mir-1471, hsa-mir-548a-2, hsa-mir-424, hsa-mir-517c, hsa-mir-146a, hsa-mir-300, hsa-mir-758, hsa-mir-106a, hsa-let-7b, hsa-mir-1827, hsa-mir-450a-1, hsa-mir-1296, hsa-mir-1915, hsa-mir-302e, hsa-mir-489, hsa-mir-329-2,
hsa-mir-195, hsa-mir-608, hsa-mir-513c, hsa-mir-941-3, hsa-mir-513a-2, hsa-mir-548a-3, hsa-mir-1275, hsa-mir-132, hsa-mir-382, hsa-mir-611, hsa-mir-182, hsa-mir-340, hsa-mir-561, hsa-mir-302f, hsa-let-7a-3, hsa-mir-378g, hsa-mir-32, hsa-mir-134, hsa-mir-144, hsa-mir-522, hsa-mir-595, hsa-mir-1302-3, hsa-mir-425, hsa-mir-181b-2, hsa-let-7g,
hsa-mir-198, hsa-mir-718, hsa-mir-378c, hsa-mir-378f, hsa-mir-1184-1, hsa-mir-584, hsa-mir-146b, hsa-mir-3148, hsa-mir-138-1, hsa-mir-1260a, hsa-mir-320c-2, hsa-mir-190b, hsa-mir-521-2, hsa-mir-214, hsa-mir-216a, hsa-mir-518a-1, hsa-let-7d, hsa-mir-520d, hsa-mir-512-1, hsa-mir-570, hsa-mir-519d, hsa-mir-378e, hsa-mir-194-2, hsa-mir-26a-1, hsa-mir-193b,
hsa-mir-520h, hsa-mir-569, hsa-mir-25, hsa-mir-550a-3, hsa-mir-153-2, hsa-mir-448, hsa-mir-331, hsa-mir-1229, hsa-mir-217, hsa-mir-320d-2, hsa-mir-210, hsa-mir-323b, hsa-mir-615, hsa-mir-449b, hsa-mir-1322, hsa-mir-510, hsa-mir-103b-1, hsa-mir-450b, hsa-mir-193a, hsa-mir-411, hsa-mir-320b-2, hsa-mir-141, hsa-mir-589, hsa-mir-526a-1, hsa-mir-188,
hsa-mir-320c-1, hsa-mir-105-2, hsa-mir-30d, hsa-mir-4257, hsa-mir-642b, hsa-mir-148a, hsa-mir-516b-2, hsa-mir-22, hsa-mir-204, hsa-mir-196b, hsa-mir-1285-1, hsa-mir-101-1, hsa-mir-499a, hsa-mir-484, hsa-mir-376c, hsa-mir-660, hsa-mir-302c, hsa-mir-30c-2, hsa-mir-601, hsa-mir-122, hsa-mir-302b, hsa-mir-575, hsa-mir-551a, hsa-mir-1290, hsa-mir-148b,
hsa-mir-1233-2, hsa-mir-544a, hsa-mir-518b, hsa-mir-874, hsa-mir-935, hsa-mir-526a-2, hsa-mir-133b, hsa-mir-525, hsa-mir-539, hsa-mir-7-2, hsa-mir-520g, hsa-mir-488, hsa-mir-1273c, hsa-mir-222, hsa-mir-200a, hsa-mir-181a-1, hsa-mir-600, hsa-mir-376a-2, hsa-mir-1180, hsa-mir-124-2, hsa-mir-500b, hsa-mir-519c, hsa-mir-365b, hsa-mir-610, hsa-mir-429,
hsa-mir-598, hsa-mir-1256

microRNA set: Choriocarcinoma
